TG(14:0/20:3n6/20:3(5Z,8Z,11Z))
Homo sapiens, Harmonizome dataset HMDB Metabolites of Enzymes

Link: http://www.hmdb.ca/metabolites/HMDB42613
Set type: metabolite
Association: protein-metabolite associations by manual literature curation
Measurement: association by literature curation

Genes (34):
PLB1, CPT2, PNPLA4, CPT1A, MOGAT1, PNLIP, MOGAT2, PNPLA3, CETP, APOA5, LIPA, P4HB, APOA1, MOGAT3, APOA4, APOC3, CEL, PNLIPRP2, CPT1B, MGLL, PNLIPRP1, LIPF, APOB, DGAT1, LPL,
CES1, APOE, MTTP, SLC27A1, LIPE, CD36, LIPC, DGAT2, LIPG
